PD233808
Homo sapiens, Probes & Drugs

Targets (6):
- HSD17B10 (hydroxysteroid 17-beta dehydrogenase 10): biochemical pActivity 4.5
- RORC (RAR related orphan receptor C): biochemical pActivity 4.75
- POLB (DNA polymerase beta): biochemical pActivity 4.15
- MAPT (microtubule associated protein tau): biochemical pActivity 5.2
- GAA (alpha glucosidase): biochemical pActivity 5.5
- ALDH1A1 (aldehyde dehydrogenase 1 family member A1): biochemical pActivity 4.4
